# pyrimidine deoxyribonucleotides biosynthesis from CTP Homo sapiens PWY-7210

Organism: Homo sapiens
Source: Enrichr library HumanCyc 2016
Set type: genes taking part in a curated pathway
Resource: http://humancyc.org/

Genes (15):
- DCTD (dCMP deaminase)
- DTYMK (deoxythymidylate kinase)
- NME1 (NME/NM23 nucleoside diphosphate kinase 1)
- NME2 (NME/NM23 nucleoside diphosphate kinase 2)
- NME2P1 (NME2 pseudogene 1)
- NME3 (NME/NM23 nucleoside diphosphate kinase 3)
- NME4 (NME/NM23 nucleoside diphosphate kinase 4)
- NME5 (NME/NM23 family member 5)
- NME6 (NME/NM23 nucleoside diphosphate kinase 6)
- NME7 (NME/NM23 family member 7)
- NTPCR (nucleoside-triphosphatase, cancer-related)
- RRM1 (ribonucleotide reductase catalytic subunit M1)
- RRM2 (ribonucleotide reductase regulatory subunit M2)
- RRM2B (ribonucleotide reductase regulatory TP53 inducible subunit M2B)
- TYMS (thymidylate synthetase)
